Gene list: Zellweger Syndrome
Species: Homo sapiens
Database: Enrichr library GeDiPNet 2023
Set type: genes associated with a disease
Resource: http://gedipnet.bicnirrh.res.in/

Genes (19):
PEX6, PEX13, PEX14, PEX10, ABCD3, PEX11A, PEX1, PEX19, PEX26, HSD17B4, PEX16, PEX2, PEX7, PEX3, PEX5, PEX5L, PEX12, PEX11B, CYBB
